Organism: Drosophila melanogaster
Source: FlyBase gene groups

Members (28):
Ak6, bor, c12.2, Cdc6, CG12010, CG13185, CG1354, CG14183, CG1598, CG16789, CG5776, CG8520, Coq8, Dcr-2, Ku80, Ns1, Orc1, Orc4, Orc5, pch2, Pex1, Pex6, rad50, sick, smid,
TER94, Torsin, Vps4

Gene group: Unclassified atpases (ATPASE-U)
Identifier: FBgg0001600
Parent terms: subgroup of Atpases (ATPASE)
